microRNA set: DOC2A
Species: Homo sapiens
Database: miEAA, NPInter mature

microRNAs (23):
hsa-miR-1324, hsa-miR-448, hsa-miR-30a-3p, hsa-miR-3166, hsa-miR-30b-3p, hsa-miR-4319, hsa-miR-328-3p, hsa-miR-30d-3p, hsa-miR-486-3p, hsa-miR-2054, hsa-miR-196b-3p, hsa-miR-193b-3p, hsa-miR-940, hsa-miR-30c-1-3p, hsa-miR-125b-5p, hsa-miR-380-3p, hsa-miR-30e-3p, hsa-miR-15b-3p, hsa-miR-1224-3p, hsa-miR-212-5p, hsa-miR-196a-3p, hsa-miR-497-3p, hsa-miR-125a-3p
